AGPAT4
Homo sapiens, miEAA, miRTarBase mature

microRNAs (28):
- hsa-miR-141-5p
- hsa-miR-1909-5p
- hsa-miR-20a-3p
- hsa-miR-335-5p
- hsa-miR-33b-3p
- hsa-miR-3682-5p
- hsa-miR-4691-5p
- hsa-miR-4727-5p
- hsa-miR-4763-5p
- hsa-miR-4778-3p
- hsa-miR-4797-5p
- hsa-miR-5001-3p
- hsa-miR-515-3p
- hsa-miR-519e-3p
- hsa-miR-544a
- hsa-miR-6512-3p
- hsa-miR-6720-5p
- hsa-miR-6738-3p
- hsa-miR-6749-3p
- hsa-miR-6750-3p
- hsa-miR-6792-3p
- hsa-miR-6849-3p
- hsa-miR-6850-3p
- hsa-miR-6875-3p
- hsa-miR-6894-3p
- hsa-miR-759
- hsa-miR-766-3p
- hsa-miR-877-3p
